# ChIP_POU5F1_18700969

Organism: Homo sapiens
Source: Harmonizome dataset ESCAPE Omics Signatures of Genes and Proteins for Stem Cells
Set type: PubMedID
Association: gene-PubMedID associations by PubMedID of publication reporting gene signature
Measurement: association by data aggregation

Genes (443):
A4GALT, ACKR3, ACP6, ACTR3B, ACYP2, ADAM9, AGER, AGO1, AHCY, AK3, AKAP12, AKAP19, AKR1B1, ALG8, ALOX5AP, AMHR2, ANKMY2, ANP32A, ANXA7, APH1A, ARHGAP1, ARMCX1, ASCL2, ATF7IP, ATP5MC2,
ATP5PF, ATP9A, ATXN3, BCL11A, BCOR, BLCAP, BMERB1, BRWD1, BZW2, C1orf54, CACHD1, CAMK1D, CAMKV, CAPNS1, CARD10, CBX1, CBY1, CCDC120, CCDC127, CCND1, CDC50B, CDCA7, CDK6, CDS2, CDX2,
CENPP, CHCHD10, CIDEA, CISD1, CKB, CLCN3, CLDN4, CLIC1, CLNS1A, CLP1, CLTC, CMTM8, COBL, COMMD3, COPZ2, CORO2A, CPSF4L, CPT1C, CREB3, CRIPTO, CUEDC2, CWF19L2, CYB561A3, DAB1, DAB2,
DCXR, DENND2C, DGCR8, DIDO1, DLL1, DNAJC14, DNMT3L, DNPEP, DPF3, DPP4, DPPA3, DPYS, DRC8, DST, DUSP1, DUSP10, DUSP6, DYNC1LI1, EBF1, EEIG1, ELF3, EMB, ENO1, EPHA2, EPHX2,
EPOP, EPS8L2, ERAS, ESRRB, ETV1, ETV5, EXOSC5, FAM162A, FAM168A, FAM171B, FAM216A, FAM53C, FASN, FBXO27, FGD1, FKBP4, FLOT2, FNTB, FOS, FOXD3, FUT9, FZD5, G2E3, GABPA, GADD45G,
GAS2L1, GBA1, GCNT2, GDF3, GEMIN5, GEMIN7, GID4, GID8, GJA1, GJB3, GLI1, GLO1, GNAS, GNG3, GPA33, GPC4, GPD2, GPRC5C, GSTA4, GSTP1, H1-2, H2AX, H3C1, H3C3, H3C7,
H3C8, HCK, HELB, HEXB, HK2, HLTF, HMCES, HMGA2, HMGN5, HSD17B11, HSPB1, ID2, ID3, IER2, IFI30, IFITM1, IFITM2, IFT81, IGF2BP3, IGFBP2, IGSF8, IL17RD, INAVA, IPMK, IRF6,
IRX2, KCNK5, KCTD9, KDM6B, KIF18A, KIT, KLHL5, L3MBTL2, LACTB2, LEFTY1, LIMS1, LIN28A, LIPG, LPAR6, LPP, LRPAP1, LRRC2, LRRC27, LY6E, LYN, LZTS2, MAGI3, MAP2K5, MAP2K6, MAP4K4,
MARS1, MBTPS2, MEF2D, MFAP3, MIF, MKRN1, MLLT6, MRPL13, MRPL36, MRPL52, MSANTD3, MSH6, MSX2, MTFR1, MTHFD1L, MTHFD2, MTSS1, MXI1, MYCL, MYCN, MYO18A, MYO1C, NAT2, NDUFB3, NDUFS6,
NEFL, NFATC2IP, NFATC4, NGFR, NIBAN1, NNAT, NOA1, NOL9, NOP9, NOTCH4, NQO2, NR0B1, NTPCR, NUFIP2, NUMA1, OOEP, ORAI1, OSTF1, OTX2, PA2G4, PACSIN1, PALM2AKAP2, PARK7, PARP1, PATZ1,
PAX6, PCDHGA10, PCDHGA11, PCDHGA6, PCDHGA9, PCDHGB5, PCDHGB6, PCDHGB7, PCDHGC4, PCGF6, PCSK1N, PCYT1B, PDGFA, PDGFC, PDK1, PDLIM1, PDLIM7, PEDS1, PEG10, PFKP, PGA5, PGAM1, PGP, PHC1, PHF6,
PHLDA1, PHTF2, PIGO, PIK3R3, PIPOX, PITX2, PKN1, PLAGL1, PLD3, PLIN2, PLIN3, PMAIP1, PMM2, POLD3, POLR1D, POLR1H, POU2F1, POU4F2, PPARG, PPHLN1, PPP2R2C, PPP2R5C, PRDX6, PRG1, PRMT8,
PRPS1, PRSS50, PSAT1, PTCH1, PTCH2, PTGES, PTGIS, PTTG1IP, PUM3, PURA, QPRT, RAB3IL1, RAB4A, RAB5A, RBMXL2, RCOR1, REEP3, REST, RIF1, RIGI, RLBP1, RLIM, RMND5B, RNASEH2B, RNF125,
RPAP1, RPIA, RPL27, RPL7L1, RPS10, RTEL1, S1PR2, SALL4, SAMD4B, SAMM50, SBK1, SCARB2, SCD, SCD5, SELENOP, SEPHS1, SERTAD2, SESN3, SET, SFRP1, SGCE, SGK1, SH3BGRL3, SH3BP4, SH3GL1,
SH3GL2, SHISA5, SHROOM3, SLC12A4, SLC12A7, SLC23A2, SLC25A1, SLC25A31, SLC25A36, SLC2A1, SLC35A4, SLC38A2, SLC39A14, SLC6A15, SLC7A3, SLC8B1, SLCO4A1, SMARCD1, SNAI1, SNRPN, SNURF, SOX2, SPC24, SPP1, SPRED1,
SPRY2, SPRY4, SRR, STAG1, STARD7, STAT4, STMN2, STMN3, STX1A, SUMO3, SUOX, SUPV3L1, SWAP70, TBC1D13, TCEA3, TCF3, TCL1A, TEX19, TEX2, TFAP4, TGFBR2, TGIF1, THAP2, THY1, TIMM10,
TIMM17B, TLE4, TLN1, TM9SF3, TMC6, TMEM106A, TMEM125, TMEM186, TMEM47, TMSB4X, TNFRSF19, TNIP2, TOR1B, TOR2A, TOR4A, TP53, TRIM13, TRIM28, TUBB2B, TULP2, TXNDC11, TXNIP, UBA2, UBR7, ULK1,
UPP1, USP46, UTF1, VAV3, WWTR1, YAP1, YARS2, YPEL2, ZCRB1, ZDHHC6, ZFAND1, ZMYM1, ZNF24, ZNF263, ZNF277, ZNF296, ZNF384, ZNF428

Study: PMID:18700969
